T cell homeostasis
Mus musculus, Gene Ontology annotations

The process of regulating the proliferation and elimination of T cells such that the total number of T cells within a whole or part of an organism is stable over time in the absence of an outside stimulus.

Identifier: GO:0043029
Synonyms: T lymphocyte homeostasis; T-cell homeostasis; T-lymphocyte homeostasis
Parent terms: is a lymphocyte homeostasis
Child terms with annotated genes: T cell homeostatic proliferation (1); activation-induced cell death of T cells (6)
Aspect: biological process
Evidence codes: IDA direct assay; IEA electronic annotation; IGI genetic interaction; IMP mutant phenotype; ISO sequence orthology; ISS sequence or structural similarity

Genes annotated directly (39):
- Fas (Fas cell surface death receptor): acts upstream of or within, IMP (occurs in spleen) PMID:8640868; IMP (occurs in lymph node) PMID:8640868
- Ahr (aryl-hydrocarbon receptor): involved in, IMP PMID:7732381
- Tcirg1 (T cell, immune regulator 1, ATPase, H+ transporting, lysosomal V0 protein A3): acts upstream of or within, IMP PMID:23166162
- Bcl2 (B cell leukemia/lymphoma 2): acts upstream of or within, IGI with Bcl2l11 (occurs in spleen) PMID:17591857; IGI with Bcl2l11 (occurs in thymus) PMID:17591857; IGI with Bcl2l11 (occurs in lymph node) PMID:17591857; IMP PMID:7650488; 1 more
- Casp3 (caspase 3): acts upstream of or within, IMP PMID:12970760
- Gimap5 (GTPase, IMAP family member 5): involved in, ISO
- Foxn1 (forkhead box N1): involved in, IMP PMID:24184560
- Rc3h2 (ring finger and CCCH-type zinc finger domains 2): acts upstream of or within, IGI with Rc3h1 PMID:23583643 | involved in, IEA
- Pmaip1 (phorbol-12-myristate-13-acetate-induced protein 1): involved in, IMP PMID:18411339
- Sit1 (suppression inducing transmembrane adaptor 1): involved in, IEA
- Bcl2l11 (BCL2 like 11): acts upstream of or within, IMP (occurs in thymus) PMID:16270031; IGI with Bcl2 (occurs in spleen) PMID:17591857; IGI with Bcl2 (occurs in thymus) PMID:17591857; IGI with Bcl2 (occurs in lymph node) PMID:17591857
- Rc3h1 (RING CCCH (C3H) domains 1): acts upstream of or within, IGI with Rc3h2 PMID:23583643 | involved in, IEA
- Jak3 (Janus kinase 3): involved in, IMP PMID:9498750
- Rag1 (recombination activating 1): acts upstream of or within, IGI with Slc46a2 PMID:18684012
- Il2ra (interleukin 2 receptor, alpha chain): acts upstream of or within, IMP PMID:12702495
- Spns2 (SPNS lysolipid transporter 2, sphingosine-1-phosphate): acts upstream of or within, IMP (occurs in blood) PMID:22406534; IMP (occurs in lymphatic system) PMID:22406534; IMP (occurs in thymus) PMID:22406534; IMP PMID:22664872
- Stat5a (signal transducer and activator of transcription 5A): acts upstream of or within, IGI with Stat5b PMID:10072077 | involved in, IEA
- Zc3h8 (zinc finger CCCH type containing 8): involved in, ISS; IEA; ISO
- Chst3 (carbohydrate sulfotransferase 3): acts upstream of or within, IMP (occurs in spleen) PMID:11696535
- Ccnb2 (cyclin B2): acts upstream of or within, IMP PMID:9539739
- Tgfb1 (transforming growth factor, beta 1): acts upstream of or within, IMP (occurs in lymph node) PMID:17481928
- Ppp2ca (protein phosphatase 2 (formerly 2A), catalytic subunit, alpha isoform): involved in, IMP PMID:26974206
- Gimap3 (GTPase, IMAP family member 3): involved in, ISO
- Coro1a (coronin, actin binding protein 1A): acts upstream of or within, IMP (occurs in blood) PMID:16902139; IMP (occurs in spleen) PMID:16902139; IMP (occurs in lymph node) PMID:16902139
- P2rx7 (purinergic receptor P2X, ligand-gated ion channel, 7): acts upstream of or within, IMP (occurs in spleen) PMID:16116196
- Gpr15lg (G protein coupled receptor 15 ligand): involved in, IEA; ISO
- Nckap1l (NCK associated protein 1 like): involved in, IMP PMID:19015308
- Ppp3cb (protein phosphatase 3, catalytic subunit, beta isoform): acts upstream of or within, IMP PMID:18097009
- Cd101 (CD101 antigen): acts upstream of or within, IMP PMID:31199784
- Ripk3 (receptor-interacting serine-threonine kinase 3): involved in, IGI with Fadd PMID:21876153
- Ppp2r3c (protein phosphatase 2, regulatory subunit B'', gamma): acts upstream of or within, IMP PMID:16129705
- Fadd (Fas associated via death domain): involved in, IMP PMID:21876153
- Gpr174 (G protein-coupled receptor 174): acts upstream of or within, IMP PMID:26077720
- Stat5b (signal transducer and activator of transcription 5B): acts upstream of or within, IGI with Stat5a PMID:10072077 | involved in, IEA
- Slc39a3 (solute carrier family 39 (zinc transporter), member 3): acts upstream of or within, IMP PMID:16652366
- Lgals2 (lectin, galactose-binding, soluble 2): involved in, IEA; ISO
- Slc46a2 (solute carrier family 46, member 2): acts upstream of or within, IGI with Rag1 PMID:18684012
- Ppp2r1a (protein phosphatase 2, regulatory subunit A, alpha): involved in, IMP PMID:26974206
- Aim2 (absent in melanoma 2): involved in, IDA PMID:33505023

Further genes annotated to more specific terms (5):
Siva1 Dnaja3 Bax Akt1 Rps6
